Organism: Homo sapiens
Source: Probes & Drugs

Targets (7):
- GRIN2D (glutamate ionotropic receptor NMDA type subunit 2D): biochemical pActivity 7.92
- GRIN2C (glutamate ionotropic receptor NMDA type subunit 2C): biochemical pActivity 7.92
- GRIN2B (glutamate ionotropic receptor NMDA type subunit 2B): biochemical pActivity 7.92
- GRIN1 (glutamate ionotropic receptor NMDA type subunit 1): biochemical pActivity 7.92
- GRIN2A (glutamate ionotropic receptor NMDA type subunit 2A): biochemical pActivity 7.92
- GRIN3B (glutamate ionotropic receptor NMDA type subunit 3B): biochemical pActivity 7.92
- GRIN3A (glutamate ionotropic receptor NMDA type subunit 3A): biochemical pActivity 7.92

Compound: CNS-1261
